microRNA set: NONHSAG014281
Species: Homo sapiens
Database: miEAA, NPInter precursor

microRNAs (1):
- hsa-mir-122
